Organism: Homo sapiens
Source: Harmonizome dataset COMPARTMENTS Curated Protein Localization Evidence Scores
Set type: cellular component
Association: protein-cellular component associations by integrating evidence from manual literature curation
Measurement: association by literature curation

Genes (8):
SPTLC2 SPTLC3 SPTLC1 ORMDL3 SPTSSA SPTSSB ZDHHC9 GOLGA7

Set: palmitoyltransferase complex
A protein complex with palmitoyltransferase activity. (Gene Ontology, GO_0002178)
